microRNA set: RP11-74C1.4
Species: Homo sapiens
Database: miEAA, NPInter mature

microRNAs (1):
- hsa-miR-106a-3p
